Organism: Homo sapiens
Source: Gene Ontology annotations
Aspect: biological process
Evidence codes: ISS sequence or structural similarity

Genes annotated directly (2):
- HSCB (HscB mitochondrial iron-sulfur cluster cochaperone): involved in, ISS
- VEGFA (vascular endothelial growth factor A): involved in, ISS

GO term: primitive erythrocyte differentiation
Erythrocyte differentiation which occurs as part of the process of primitive hemopoiesis.
Identifier: GO:0060319
Synonyms: primitive erythropoiesis; primitive RBC differentiation; primitive red blood cell differentiation
Parent terms: is a erythrocyte differentiation; part of primitive hemopoiesis
